Transcription factor: ztf-2 (Zinc finger protein ztf-2) (part 2 of 4)
Species: Caenorhabditis elegans
Database: TF2DNA, genes with a predicted binding site upstream

Predicted targets, continued:
F09F9.1, F09F9.3, F09G2.1, F09G8.10, F09G8.7, F10A3.11, F10A3.12, F10A3.4, F10B5.2, F10C1.1, F10C1.3, F10C1.8, F10C1.9, F10C2.5, F10C2.7, F10D11.3, F10D11.5, F10D2.12, F10D7.5, F10E7.2, F10E7.3, F10E7.6, F10E7.9, F10E9.11, F10E9.2,
F10E9.3, F10G2.1, F10G2.2, F10G2.4, F10G7.5, F10G7.6, F10G8.1, F11A10.5, F11A10.6, F11A5.15, F11A5.16, F11A5.6, F11A5.9, F11A6.15, F11C1.4, F11C7.6, F11C7.7, F11D11.3, F11D5.1, F11D5.5, F11D5.7, F11E6.8, F11E6.9, F11F1.1, F11F1.8,
F11G11.13, F12A10.1, F12A10.6, F12A10.8, F12E12.12, F12E12.3, F12E12.6, F12F6.1, F12F6.17, F12F6.8, F13A2.10, F13A2.3, F13A2.4, F13A2.9, F13A7.11, F13A7.12, F13B12.3, F13B12.4, F13B12.6, F13B6.3, F13C5.1, F13C5.2, F13C5.3, F13C5.5, F13D11.4,
F13D12.10, F13D12.3, F13D12.5, F13E6.1, F13E6.2, F13E9.13, F13E9.5, F13G3.10, F13G3.12, F13H10.3, F13H10.5, F13H10.6, F13H10.8, F13H6.5, F13H8.11, F13H8.12, F13H8.3, F13H8.6, F14B6.2, F14B6.6, F14B8.4, F14B8.5, F14D2.14, F14D2.19, F14D2.7,
F14D2.8, F14D7.14, F14D7.18, F14D7.2, F14D7.3, F14D7.6, F14E5.2, F14E5.8, F14F7.4, F14F7.5, F14F7.7, F14F8.9, F14F9.2, F14F9.3, F14F9.5, F14F9.6, F14F9.8, F14H12.17, F14H12.3, F14H12.6, F14H12.7, F14H12.8, F14H3.14, F14H3.15, F14H3.3,
F14H8.8, F15B10.3, F15B9.10, F15B9.6, F15D3.5, F15D4.4, F15E6.10, F15E6.4, F15E6.6, F15E6.9, F15G9.1, F15G9.5, F15H10.5, F15H10.8, F15H9.1, F16A11.1, F16B12.1, F16B12.5, F16B12.7, F16B3.2, F16B4.2, F16B4.4, F16B4.5, F16B4.6, F16B4.7,
F16C3.1, F16C3.2, F16C3.3, F16C3.4, F16D3.6, F16F9.4, F16G10.1, F16G10.14, F16G10.15, F16G10.5, F16G10.6, F16G10.7, F16G10.9, F16H6.3, F16H6.5, F16H6.6, F16H6.7, F16H6.8, F16H6.9, F17A2.4, F17B5.1, F17B5.10, F17B5.4, F17B5.8, F17C11.1,
F17C11.12, F17C11.13, F17C11.4, F17C11.6, F17C8.3, F17E5.2, F17E9.15, F17E9.3, F17E9.4, F17H10.1, F17H10.2, F17H10.4, F18A1.1, F18A11.3, F18A11.5, F18E9.1, F18E9.4, F18E9.8, F18G5.1, F18G5.5, F18G5.6, F19B10.2, F19B10.4, F19B2.5, F19B2.6,
F19B6.1, F19B6.3, F19C6.2, F19C6.4, F19C7.4, F19C7.6, F19C7.8, F19F10.1, F19G12.10, F19G12.3, F19G12.4, F19G12.8, F19G12.9, F19H6.5, F20A1.2, F20A1.8, F20B6.6, F20B6.7, F20C5.5, F20C5.6, F20C5.7, F20D1.3, F20D6.1, F20D6.10, F20D6.11,
F20D6.12, F20D6.9, F20E11.17, F20E11.18, F20G2.1, F20G2.2, F20G2.5, F20G2.6, F20G4.2, F21A3.11, F21A3.2, F21A3.4, F21C10.1, F21C10.10, F21C10.11, F21C10.13, F21C10.3, F21C10.6, F21C10.7, F21C3.7, F21D12.2, F21D12.3, F21D5.5, F21D5.6, F21D5.7,
F21D5.9, F21D9.11, F21D9.2, F21D9.4, F21E9.2, F21E9.6, F21F3.2, F21F3.4, F21F8.5, F21G4.3, F21H12.2, F21H7.12, F21H7.2, F21H7.5, F22B3.5, F22B3.7, F22B5.10, F22B5.6, F22B7.1, F22B7.3, F22B8.3, F22B8.7, F22D6.15, F22E12.1, F22E5.13,
F22E5.2, F22E5.6, F22E5.8, F22F7.2, F22F7.7, F22G12.3, F22G12.4, F22G12.8, F22H10.1, F22H10.2, F22H10.3, F22H10.5, F22H10.6, F23A7.3, F23B12.1, F23B12.4, F23B2.7, F23C8.1, F23C8.13, F23C8.3, F23D12.10, F23D12.2, F23D12.3, F23D12.7, F23D12.8,
F23F1.10, F23F1.2, F23F1.6, F23H11.2, F23H11.4, F23H11.7, F23H12.7, F25B4.8, F25B5.5, F25D1.5, F25D1.8, F25E5.1, F25E5.16, F25E5.5, F25E5.8, F25E5.9, F25H2.12, F25H2.7, F25H5.7, F25H8.2, F26A1.14, F26A1.6, F26A1.8, F26A10.2, F26A3.1,
F26A3.5, F26A3.7, F26B1.1, F26B1.5, F26C11.1, F26C11.3, F26C11.4, F26D10.13, F26D11.12, F26D11.13, F26D11.2, F26D2.10, F26D2.14, F26D2.15, F26D2.16, F26F12.2, F26F12.4, F26F12.8, F26F2.10, F26F2.13, F26F2.4, F26F4.2, F26F4.8, F26G1.1, F26G1.10,
F26G1.3, F26H11.8, F26H9.5, F27B3.5, F27B3.8, F27C1.2, F27C1.4, F27C8.2, F27D4.4, F27D4.7, F27D4.8, F27E5.7, F27E5.8, F27E5.9, F28A10.1, F28A10.10, F28A10.4, F28A10.5, F28A10.9, F28B1.2, F28B1.3, F28B1.4, F28B1.5, F28B1.9, F28B12.1,
F28B4.1, F28C1.1, F28C1.3, F28C10.4, F28D1.6, F28D9.4, F28E10.4, F28F5.4, F28F5.6, F28F8.7, F28F9.2, F28G4.2, F28G4.3, F28G4.4, F28H1.5, F28H6.4, F28H6.6, F28H6.7, F28H6.8, F28H7.2, F28H7.3, F28H7.8, F29A7.5, F29B9.1, F29C4.4,
F29C6.1, F29D10.2, F29F11.20, F30A10.14, F30A10.15, F30A10.3, F30A10.9, F30F8.1, F30F8.10, F30F8.9, F30H5.5, F31A3.3, F31A3.5, F31A9.2, F31B9.2, F31B9.3, F31B9.4, F31D4.2, F31D4.5, F31D4.8, F31D5.2, F31E3.6, F31E8.1, F31E9.6, F31F4.1,
F31F4.17, F31F7.1, F32A11.1, F32A5.4, F32A5.8, F32A7.8, F32B4.1, F32B4.2, F32B4.5, F32B4.8, F32B5.1, F32B5.3, F32B5.6, F32B6.4, F32D1.3, F32D8.12, F32D8.14, F32D8.15, F32D8.2, F32D8.7, F32G8.2, F32G8.3, F32H2.11, F32H2.12, F32H2.7,
F32H5.1, F33A8.7, F33C8.2, F33C8.4, F33D11.10, F33D11.2, F33D11.6, F33E2.10, F33E2.4, F33E2.5, F33E2.6, F33E2.7, F33G12.6, F33H12.1, F33H12.7, F33H2.6, F34H10.2, F35A5.1, F35A5.2, F35A5.5, F35A5.8, F35B12.9, F35C11.4, F35C11.6, F35C11.7,
F35C12.3, F35C5.1, F35C5.3, F35C5.4, F35C8.8, F35C8.9, F35D11.1, F35D11.3, F35D2.1, F35D2.2, F35E12.10, F35E2.5, F35E2.8, F35E8.1, F35E8.10, F35E8.13, F35E8.6, F35E8.9, F35F10.14, F35F10.5, F35F10.6, F35F10.7, F35F11.3, F35G12.12, F35G12.5,
F35G2.1, F35G2.3, F35G2.5, F35H10.5, F35H10.6, F35H12.5, F35H12.7, F35H8.1, F35H8.12, F35H8.2, F35H8.4, F36A2.10, F36A2.11, F36A2.12, F36A2.14, F36A2.9, F36A4.1, F36A4.11, F36A4.2, F36A4.4, F36D1.10, F36D1.12, F36D1.13, F36D1.14, F36D1.15,
F36D1.5, F36D1.9, F36D3.1, F36D3.16, F36D3.4, F36D3.5, F36D3.8, F36D4.4, F36D4.7, F36F12.4, F36F12.7, F36F2.1, F36G9.3, F36G9.7, F36H1.11, F36H1.3, F36H12.10, F36H12.13, F36H12.16, F36H12.4, F36H12.5, F36H12.9, F36H2.6, F36H5.12, F36H5.14,
F36H5.4, F36H5.8, F36H9.1, F36H9.8, F37A4.4, F37A4.6, F37A8.1, F37A8.2, F37A8.5, F37B12.1, F37B4.10, F37B4.14, F37C12.10, F37C12.14, F37C4.5, F37C4.7, F37D6.3, F37D6.4, F37F2.2, F37H8.2, F37H8.5, F37H8.7, F38A1.11, F38A1.13, F38A1.15,
F38A1.6, F38A1.8, F38A5.6, F38B2.2, F38B2.6, F38B6.6, F38B7.10, F38B7.2, F38C2.7, F38E1.10, F38E1.6, F38E11.6, F38E11.9, F38E9.1, F38G1.3, F38H12.5, F38H4.3, F38H4.4, F38H4.6, F39B2.5, F39D8.3, F39E9.1, F39E9.14, F39E9.7, F39F10.2,
F39F10.3, F39F10.5, F39G3.3, F39G3.4, F39H11.1, F39H12.1, F39H12.3, F40A3.3, F40A3.7, F40C5.1, F40C5.2, F40D4.12, F40E12.2, F40E3.6, F40E3.7, F40F8.11, F40F8.4, F40F9.10, F40G12.4, F40G12.6, F40G12.7, F40G12.9, F40G9.12, F40G9.15, F40G9.17,
F40G9.18, F40G9.19, F40G9.5, F40G9.6, F40G9.8, F40H3.1, F40H3.3, F40H6.2, F40H6.5, F40H6.6, F41B4.1, F41B4.3, F41B5.1, F41B5.12, F41C3.1, F41C3.11, F41C3.7, F41C3.8, F41C6.3, F41C6.4, F41C6.6, F41D3.11, F41D3.6, F41D3.7, F41D3.8,
F41D3.9, F41E6.15, F41F3.1, F41F3.3, F41F3.8, F41G3.19, F41G3.20, F41G3.21, F41G4.4, F41G4.5, F41G4.8, F41H10.3, F41H10.4, F41H10.5, F41H10.9, F42A10.6, F42A6.2, F42A6.6, F42A8.1, F42A9.11, F42A9.3, F42A9.6, F42A9.7, F42A9.9, F42C5.3,
F42C5.4, F42D1.4, F42E11.3, F42E8.1, F42F12.11, F42G10.1, F42G2.5, F42G2.7, F42G4.5, F42G4.6, F42G8.8, F42H10.3, F42H10.6, F43B10.1, F43C1.5, F43C1.7, F43C11.1, F43C11.10, F43C11.2, F43C11.7, F43C11.8, F43D2.3, F43E12.1, F43E2.11, F43E2.6,
F43E2.9, F43G6.10, F43G6.17, F43G6.4, F43G9.21, F44A2.7, F44A6.3, F44B9.10, F44B9.2, F44B9.5, F44B9.8, F44D12.10, F44D12.16, F44D12.19, F44D12.2, F44D12.6, F44E2.10, F44E2.4, F44E2.8, F44E2.9, F44E5.15, F44E5.2, F44E5.4, F44E5.5, F44E7.5,
F44E7.7, F44E7.9, F44F1.4, F44F1.6, F44F4.10, F44F4.3, F44F4.9, F44G3.7, F44G4.1, F44G4.3, F44G4.5, F44G4.6, F44G4.7, F45D11.14, F45D11.15, F45D11.16, F45D11.5, F45D3.2, F45D3.3, F45D3.4, F45E1.1, F45E1.2, F45E1.4, F45E10.2, F45E12.6,
F45E4.5, F45F2.10, F45F2.9, F45H10.5, F46A8.11, F46A8.8, F46A9.2, F46B3.23, F46B3.7, F46B6.13, F46B6.4, F46B6.6, F46C3.2, F46C3.7, F46C5.1, F46C5.4, F46C5.7, F46C5.9, F46C8.1, F46E10.18, F46E10.2, F46F11.1, F46F11.7, F46F2.3, F46F2.4,
F46F5.1, F46F5.10, F46F5.12, F46F5.13, F46F5.16, F46F5.4, F46F5.5, F46F5.8, F46G11.6, F46H5.2, F46H5.5, F46H5.7, F46H6.5, F47B10.4, F47B10.6, F47B3.1, F47B3.3, F47B3.6, F47B7.2, F47B7.5, F47B7.6, F47B8.13, F47B8.2, F47B8.3, F47B8.5,
F47C12.1, F47C12.12, F47C12.7, F47D12.3, F47D12.6, F47D12.7, F47D2.11, F47E1.1, F47E1.2, F47E1.4, F47E1.5, F47F2.1, F47G3.3, F47G3.4, F47G6.3, F47G9.6, F48A11.2, F48A11.4, F48A9.1, F48B9.3, F48C1.3, F48C1.5, F48C1.8, F48E3.2, F48E3.6,
F48E3.9, F48E8.2, F48E8.3, F48F5.6, F48F7.5, F48G7.12, F48G7.7, F48G7.9, F49B2.6, F49B2.7, F49C12.1, F49C12.12, F49C12.2, F49C12.3, F49C12.4, F49C12.6, F49C12.7, F49C5.10, F49C5.12, F49C5.5, F49D11.10, F49D11.11, F49D11.3, F49D11.6, F49E10.4,
F49E11.7, F49E11.8, F49E12.10, F49E2.2, F49E2.5, F49E8.6, F49E8.7, F49F1.11, F49F1.14, F49F1.5, F49F1.8, F49H12.3, F49H12.7, F49H6.12, F52B11.5, F52C12.6, F52C6.12, F52C6.13, F52C6.4, F52D1.2, F52D10.2, F52D10.6, F52D2.12, F52E1.14, F52E1.2,
F52E1.3, F52E1.5, F52E4.5, F52F12.8, F52F12.9, F52G2.3, F52G3.1, F52G3.3, F52G3.4, F52G3.5, F52H2.3, F53A2.1, F53A2.11, F53A2.3, F53A2.9, F53A9.1, F53A9.3, F53B1.3, F53B1.9, F53B2.1, F53B2.5, F53B2.8, F53B3.3, F53B3.6, F53B6.13,
F53B6.4, F53B6.7, F53C11.4, F53C3.1, F53C3.11, F53C3.5, F53C3.6, F53C3.7, F53C3.8, F53E10.1, F53E10.3, F53E4.1, F53E4.2, F53F1.3, F53F1.4, F53F1.6, F53F10.1, F53F10.8, F53F4.1, F53F4.11, F53F4.16, F53F4.18, F53F4.2, F53F4.4, F53F8.3,
F53G12.8, F53G12.9, F53G2.3, F53H1.4, F53H2.1, F53H2.3, F53H4.2, F53H4.6, F54A3.5, F54B11.11, F54B11.5, F54B11.7, F54B3.1, F54B3.2, F54B3.4, F54B8.1, F54B8.4, F54C1.1, F54C1.8, F54C4.4, F54C8.1, F54C8.6, F54C8.7, F54C9.14, F54D1.1,
F54D1.6, F54D10.4, F54D10.5, F54D10.7, F54D10.9, F54D11.3, F54D12.1, F54D12.10, F54D12.2, F54D12.7, F54D12.8, F54D12.9, F54D5.15, F54D5.17, F54D5.2, F54D5.23, F54D5.3, F54D5.7, F54D8.6, F54E12.2, F54E2.2, F54E2.4, F54E2.5, F54E4.2, F54E4.4,
F54E7.6, F54F11.1, F54F12.1, F54F12.2, F54F7.8, F54H12.2, F54H12.7, F54H12.8, F54H5.2, F54H5.5, F55A11.1, F55A11.11, F55A11.4, F55A11.6, F55A11.8, F55A12.2, F55A12.5, F55A3.6, F55A3.7, F55A4.4, F55B11.2, F55B11.3, F55B11.7, F55B12.10, F55B12.2,
F55C5.10, F55C9.14, F55C9.15, F55C9.6, F55D1.1, F55D12.1, F55D12.2, F55D12.6, F55E10.2, F55E10.4, F55F10.1, F55F10.3, F55F8.2, F55F8.7, F55F8.8, F55G1.1, F55G11.10, F55G11.6, F55G11.7, F55G11.8, F55G7.1, F55G7.5, F55H12.3, F55H12.4, F55H12.7,
F55H2.5, F56A11.4, F56A11.5, F56A11.6, F56A11.7, F56A4.10, F56A4.11, F56A4.3, F56A4.4, F56A8.3, F56A8.5, F56A8.8, F56B3.3, F56B6.6, F56C11.3, F56C3.1, F56C3.3, F56C3.4, F56C3.5, F56C3.8, F56C3.9, F56C4.2, F56C4.4, F56C9.10, F56C9.3,
F56C9.6, F56D1.1, F56D2.2, F56D2.5, F56D2.8, F56D3.1, F56D5.2, F56D5.3, F56D5.5, F56D6.12, F56D6.14, F56D6.6, F56D6.8, F56F10.2, F56F11.1, F56F11.4, F56F4.8, F56G4.6, F56G4.7, F56H1.10, F56H1.3, F56H11.2, F56H6.1, F56H6.13, F56H6.7,
F56H6.9, F56H9.2, F57A10.4, F57A8.1, F57A8.6, F57B1.5, F57B1.6, F57B1.9, F57B10.8, F57B9.1, F57B9.3, F57B9.8, F57C2.4, F57C7.4, F57C9.4, F57C9.6, F57F4.1, F57F5.3, F57G4.10, F57G8.7, F57G9.3, F57G9.7, F57H12.6, F58A3.4, F58A4.1,
F58A4.6, F58A6.1, F58A6.2, F58A6.9, F58B4.2, F58B4.5, F58B4.6, F58B4.7, F58B6.1, F58D12.1, F58D12.3, F58D12.5, F58D2.5, F58D5.2, F58D5.3, F58D5.6, F58D5.7, F58D5.8, F58E1.13, F58E2.4, F58E2.5, F58E6.11, F58E6.13, F58E6.4, F58F12.1,
F58F12.2, F58F6.3, F58F6.5, F58F6.6, F58F9.1, F58F9.10, F58F9.11, F58F9.3, F58F9.4, F58F9.6, F58F9.8, F58F9.9, F58G1.13, F58G1.2, F58G1.7, F58G1.8, F58G1.9, F58G11.4, F58G6.7, F58H1.2, F58H1.7, F58H10.1, F58H7.1, F59A1.12, F59A2.2,
F59A2.5, F59A3.10, F59A3.2, F59A6.3, F59A7.12, F59A7.2, F59A7.7, F59B1.6, F59B10.2, F59B10.5, F59C12.4, F59C6.12, F59C6.16, F59C6.3, F59D12.2, F59D6.1, F59E11.2, F59E11.5, F59E11.6, F59E11.7, F59E12.1, F59E12.9, F59F3.6, F59F4.3, F59F5.3,
F59F5.4, F59F5.5, F59H6.14, F59H6.3, faah-1, faah-6, famh-161, famk-1, famp-1, far-2, far-4, far-6, far-8, fard-1, farl-11, fars-1, fars-2, fask-1, fat-1, fat-2, fat-4, fat-5, fat-6, fat-7, fax-1,
faxc-2, fbf-2, fbl-1, fbxa-10, fbxa-100, fbxa-101, fbxa-103, fbxa-106, fbxa-107, fbxa-108, fbxa-11, fbxa-112, fbxa-115, fbxa-12, fbxa-120, fbxa-125, fbxa-133, fbxa-136, fbxa-142, fbxa-143, fbxa-144, fbxa-147, fbxa-148, fbxa-15, fbxa-151,
fbxa-152, fbxa-153, fbxa-154, fbxa-157, fbxa-163, fbxa-167, fbxa-168, fbxa-17, fbxa-171, fbxa-172, fbxa-181, fbxa-182, fbxa-183, fbxa-184, fbxa-185, fbxa-190, fbxa-192, fbxa-194, fbxa-195, fbxa-196, fbxa-197, fbxa-20, fbxa-200, fbxa-201, fbxa-202,
fbxa-203, fbxa-206, fbxa-209, fbxa-21, fbxa-210, fbxa-211, fbxa-213, fbxa-214, fbxa-216, fbxa-221, fbxa-223, fbxa-224, fbxa-23, fbxa-24, fbxa-25, fbxa-28, fbxa-29, fbxa-3, fbxa-31, fbxa-35, fbxa-36, fbxa-37, fbxa-38, fbxa-39, fbxa-40,
fbxa-41, fbxa-43, fbxa-45, fbxa-46, fbxa-47, fbxa-5, fbxa-50, fbxa-52, fbxa-53, fbxa-54, fbxa-58, fbxa-59, fbxa-60, fbxa-62, fbxa-66, fbxa-67, fbxa-7, fbxa-72, fbxa-73, fbxa-74, fbxa-78, fbxa-79, fbxa-81, fbxa-84, fbxa-85,
fbxa-86, fbxa-9, fbxa-90, fbxa-94, fbxa-96, fbxa-97, fbxb-1, fbxb-100, fbxb-101, fbxb-102, fbxb-103, fbxb-104, fbxb-105, fbxb-106, fbxb-108, fbxb-11, fbxb-111, fbxb-112, fbxb-115, fbxb-117, fbxb-12, fbxb-14, fbxb-15, fbxb-17, fbxb-18,
fbxb-21, fbxb-22, fbxb-24, fbxb-28, fbxb-30, fbxb-31, fbxb-32, fbxb-33, fbxb-36, fbxb-38, fbxb-39, fbxb-41, fbxb-45, fbxb-47, fbxb-48, fbxb-50, fbxb-52, fbxb-53, fbxb-54, fbxb-56, fbxb-58, fbxb-6, fbxb-60, fbxb-61, fbxb-62,
fbxb-63, fbxb-67, fbxb-68, fbxb-69, fbxb-70, fbxb-72, fbxb-74, fbxb-75, fbxb-8, fbxb-83, fbxb-84, fbxb-9, fbxb-90, fbxb-92, fbxb-93, fbxb-95, fbxb-97, fbxb-98, fbxb-99, fbxc-1, fbxc-16, fbxc-19, fbxc-2, fbxc-21, fbxc-22,
fbxc-24, fbxc-25, fbxc-27, fbxc-28, fbxc-29, fbxc-3, fbxc-30, fbxc-31, fbxc-32, fbxc-35, fbxc-37, fbxc-4, fbxc-43, fbxc-44, fbxc-45, fbxc-49, fbxc-5, fbxc-50, fbxc-52, fbxc-55, fbxl-2, fbxl-4, fbxo-11.2, fcho-1, fcmt-1,
fcp-1, fdgt-1, fdgt-2, fdps-1, fdx-2, feh-1, fem-3, fer-1, fhip-1, fhod-1, fip-2, fip-3, fipr-1, fipr-11, fipr-13, fipr-14, fipr-16, fipr-18, fipr-19, fipr-20, fipr-22, fipr-23, fipr-27, fipr-28, fipr-3,
fipr-4, fipr-5, fipr-6, fis-1, fis-2, fkb-2, fkb-4, fkb-6, fkb-7, fkh-10, fkh-2, fkh-3, fkh-7, fkh-8, flad-1, fld-1, fln-1, flor-1, flp-1, flp-12, flp-14, flp-16, flp-20, flp-21, flp-22,
flp-27, flp-4, flp-5, flr-4, fmil-1, fmo-1, fmo-2, fncm-1, fnip-2, fnta-1, fog-1, fog-2, fog-3, folt-2, folt-3, fos-1, fozi-1, fpn-1.2, frg-1, frh-1, frk-1, frl-1, frm-1, frm-10, frm-3,
frpr-10, frpr-11, frpr-13, frpr-14, frpr-17, frpr-18, frpr-19, frpr-2, frpr-3, frpr-4, frpr-6, frpr-8, fshr-1, fsn-1, ftr-1, fubl-1, fubl-2, fubl-4, fum-1, fut-1, fut-2, fut-5, fut-6, gab-1, gad-2,
gadr-4, galt-1, gana-1, gap-1, gap-2, gap-3, gar-1, gar-2, gar-3, gars-1, gasr-8, gba-4, gbb-1, gbf-1, gcc-1, gck-1, gck-2, gck-3, gck-4, gcl-1, gcn-1, gcn-2, gcna-1, gcp-2.2, gcs-1,
gcsh-1, gcst-1, gcy-1, gcy-13, gcy-19, gcy-21, gcy-23, gcy-25, gcy-28, gcy-31, gcy-33, gcy-35, gcy-4, gcy-5, gcy-6, gcy-7, gcy-8, gda-1, gdh-1, gdi-1, gegf-1, gei-1, gei-13, gei-14, gei-17,
gei-18, gei-6, gem-4, ger-1, ges-1, gfat-2, gfi-2, gfrp-1, gid-2, gid-8, git-1, gkow-1, glam-1, glam-3, glam-4, glb-1, glb-10, glb-11, glb-14, glb-16, glb-17, glb-18, glb-19, glb-2, glb-22,
glb-23, glb-24, glb-25, glb-26, glb-27, glb-28, glb-30, glb-31, glb-32, glb-33, glb-34, glb-4, glb-7, glb-8, glb-9, glc-1, glct-1, glct-3, glct-4, glct-6, gld-2, gld-3, gldi-10, gldi-11, gldi-3,
gldi-4, gldi-6, gldi-8, gldi-9, glel-1, glh-2, gln-2, gln-5, glna-1, glna-2, glna-3, glo-3, glo-4, glp-4, glrx-21, glrx-22, gls-1, glt-1, glt-7, gly-1, gly-10, gly-14, gly-15, gly-17, gly-18,
gly-2, gly-4, gly-5, gly-6, gly-7, gly-9, gmap-3, gmeb-1, gmeb-2, gmeb-3, gmn-1, gna-1, gnrr-3, gnrr-6, gnrr-7, gob-1, gogo-1, golg-2, golg-4, golg-5, gon-2, gon-4, gop-1, gop-2, gos-28,
got-1.2, got-1.3, gpa-10, gpa-12, gpa-13, gpa-14, gpa-16, gpa-18, gpa-3, gpa-6, gpa-8, gpap-1, gpb-1, gpc-1, gpc-2, gpch-1, gpd-1, gpd-4, gpdh-2, gpdh-3, gphr-2, gpi-1, gpn-1, gpr-1, gpr-158,
gpx-3, gpx-4, gpx-5, gpx-7, gpx-8, gras-1, grd-1, grd-11, grd-12, grd-15, grd-16, grd-2, grd-3, grd-5, grd-8, grd-9, grdn-1, grh-1, grif-1, grk-1, grk-2, grl-1, grl-11, grl-12, grl-16,
grl-17, grl-18, grl-2, grl-21, grl-26, grl-28, grl-29, grl-31, grl-4, grl-5, grl-6, grl-7, grl-8, grld-1, gro-1, grp-1, grsp-4, grwd-1, gsk-3, gskl-2, gsox-1, gsp-3, gsp-4, gspd-1, gsr-1,
gss-1, gst-1, gst-10, gst-11, gst-13, gst-14, gst-15, gst-18, gst-26, gst-29, gst-31, gst-33, gst-38, gst-39, gst-40, gst-41, gst-5, gst-6, gsto-2, gsy-1, gta-1, gtap-2, gtf-2E1, gtf-2E2, gtf-2F1,
gtf-2F2, gtf-2H1, gtf-2H3, gtf-2H4, gtf-2H5, gtl-1, gtl-2, gtnt-11, gtnt-12, gtnt-13, gtnt-17, gtnt-18, gtnt-22, gtnt-23, gtnt-24, gtnt-25, gtnt-27, gtnt-28, gtnt-29, gtnt-3, gtnt-30, gtnt-32, gtnt-33, gtnt-34, gtnt-35,
gtnt-36, gtnt-38, gtnt-40, gtnt-41, gtnt-45, gtnt-50, gtnt-53, gtnt-54, gtnt-56, gtnt-57, gtnt-58, gtnt-6, gtnt-7, gtnt-8, gtnt-9, gtr-1, guk-1, gur-3, gur-4, gur-5, gut-2, gyg-2, H01G02.1, H01G02.3, H01G02.4,
H01M10.1, H01M10.2, H02F09.2, H03A11.2, H03E18.1, H03E18.2, H03G16.1, H03G16.5, H03G16.6, H04D03.6, H04J21.1, H04M03.12, H04M03.3, H05C05.1, H05C05.3, H05C05.4, H05L14.1, H05L14.2, H06A10.1, H06H21.11, H06H21.36, H06H21.8, H06I04.3, H08J19.1, H08M01.1,
H09F14.1, H10D12.2, H10E21.1, H10E21.4, H11E01.2, H11E01.3, H12D21.3, H12D21.6, H12D21.9, H12I13.3, H12I13.6, H12I19.115, H12I19.116, H14A12.3, H14A12.5, H14E04.2, H14E04.4, H14N18.4, H18N23.2, H19J13.2, H20E11.2, H20J04.4, H23L24.1, H24K24.2, H25K10.1,
H25K10.4, H25P19.1, H27A22.1, H27M09.5, H28G03.2, H29C22.1, H31B20.1, H31B20.2, H31G24.3, H32C10.1, H32K16.2, H34I24.2, H35B03.1, H37A05.4, H38K22.7, H39E20.1, H39E23.3, H40L08.1, H40L08.3, H41C03.1, H41C03.3, H43E16.1, H43I07.1, hacd-1, hach-1,
haf-1, haf-4, haf-6, haf-8, hal-2, haly-1, ham-1, ham-3, hap-1, har-1, har-2, hasp-2, hbl-1, hbs-1, hcf-1, hcp-1, hcp-2, hcp-6, hda-11, hda-3, hda-4, hda-6, hecd-1, hecw-1, hel-1,
helq-1, herc-1, herd-1, hex-1, hex-3, hex-4, hgap-1, hgap-2, hhat-2, hid-1, hif-1, hil-1, hil-4, hil-5, hil-8, him-1, him-10, him-17, him-3, him-4, him-5, him-6, hira-1, his-1, his-10,
his-11, his-12, his-14, his-16, his-17, his-18, his-26, his-27, his-28, his-30, his-31, his-32, his-33, his-34, his-37, his-38, his-39, his-40, his-43, his-46, his-49, his-5, his-50, his-56, his-59,
his-60, his-64, his-67, his-68, his-7, his-72, his-73, his-8, hizr-1, hlb-1, hlh-1, hlh-11, hlh-14, hlh-15, hlh-16, hlh-17, hlh-19, hlh-2, hlh-26, hlh-28, hlh-32, hlh-34, hlh-4, hlh-8, hmg-1.1,
hmg-11, hmg-20, hmg-4, hmg-5, hmg-6, hmgr-1, hmp-2, hmr-1, hnd-1, hop-1, hosl-1, hot-2, hot-5, hot-6, hot-7, hpa-1, hphd-1, hpl-1, hpl-2, hpo-11, hpo-15, hpo-2, hpo-25, hpo-27, hpo-29,
hpo-33, hpo-37, hpo-38, hpo-39, hpo-40, hpo-6, hpo-7, hpo-9, hpr-17, hprt-1, hrde-1, hrde-2, hrg-1, hrg-11.4, hrg-13, hrg-14, hrg-5, hrg-7, hrg-9, hrpc-1, hrpk-1, hrpk-2, hrpl-1, hrpr-1, hrpu-1,
hrpu-2, hse-5, hsf-1, hsf-2, hsp-1, hsp-12.1, hsp-12.3, hsp-16.1, hsp-16.11, hsp-16.20, hsp-16.48, hsp-16.49, hsp-17, hsp-25, hsp-43, hsp-6, hsp-90, hst-3.2, hst-6, htip-2, htp-3, htz-1, hum-2, hum-6, hus-1,
hxk-2, hxk-3, hyls-1, hzl-1, iars-2, icap-1, icd-2, icpp-55, ida-1, idh-1, idh-2, idhb-1, idi-1, idpa-1, idpb-1, idpc-4, idpp-1, idpp-10, idpp-12, idpp-13, idpp-2, idpp-5, idpp-6, idpp-8, ifas-3,
ifb-2, ifc-2, ife-1, ife-2, ife-3, ife-4, ife-5, iffb-1, ifg-1, ift-139, ift-20, ift-43, ift-74, ifta-1, ifta-2, ify-1, igcm-1, igcm-2, igdb-1, igdb-2, igeg-1, iglr-2, iglr-3, ilcr-1, ilcr-2,
ile-2, ilkp-1, ilys-2, ilys-3, ima-3, imb-2, imb-3, immp-2, immt-1, immt-2, imp-2, imp-3, inf-1, inos-1, inpp-4B, ins-10, ins-12, ins-13, ins-18, ins-20, ins-21, ins-22, ins-24, ins-27, ins-28,
ins-29, ins-3, ins-32, ins-33, ins-34, ins-35, ins-36, ins-4, insc-1, inso-1, intk-1, ints-11, ints-3, ints-4, ints-5, ints-8, ints-9, inx-1, inx-10, inx-11, inx-14, inx-15, inx-16, inx-17, inx-18,
inx-20, inx-21, inx-3, inx-5, inx-6, inx-7, inx-9, ipgm-1, ipla-3, ipla-7, ipmk-1, ipp-5, irg-6, irg-8, irk-1, irld-10, irld-13, irld-15, irld-19, irld-2, irld-20, irld-22, irld-23, irld-24, irld-25,
irld-26, irld-27, irld-3, irld-34, irld-36, irld-37, irld-38, irld-39, irld-40, irld-41, irld-42, irld-43, irld-44, irld-48, irld-49, irld-52, irld-55, irld-56, irld-57, irld-59, irld-60, irld-61, irld-62, irld-63, irld-64,
irld-8, irld-9, iscu-1, ist-1, itm-2, itr-1, itx-1, ivd-1, ivph-3, jac-1, jamp-1, jbts-14, JC8.16, JC8.4, jip-1, jmjd-1.2, jmjd-2, jmjd-3.2, jmjd-3.3, jmjd-4, jmjd-5, jnk-1, jtr-1, jud-4, K01A11.1,
K01A12.4, K01A2.12, K01A2.3, K01A2.9, K01A6.4, K01A6.8, K01C8.2, K01D12.7, K01F9.2, K01G12.3, K01H12.4, K02A2.5, K02B12.6, K02B2.6, K02B9.3, K02D10.1, K02D10.2, K02D10.4, K02E10.5, K02E10.7, K02E11.10, K02E11.11, K02E11.5, K02E11.6, K02E11.9,
K02E2.1, K02E2.11, K02E2.6, K02E2.8, K02E7.1, K02E7.11, K02E7.4, K02E7.7, K02F3.2, K02F3.9, K02F6.1, K02F6.5, K02F6.6, K02G10.15, K02G10.5, K03A1.4, K03A11.6, K03B4.2, K03B4.6, K03B4.8, K03B8.4, K03B8.6, K03B8.8, K03D3.2, K03D3.5,
K03D7.8, K03D7.9, K03H1.11, K03H4.2, K03H6.4, K03H9.1, K04A8.1, K04C1.5, K04C2.5, K04C2.7, K04C2.8, K04D7.6, K04F1.1, K04F1.8, K04F10.1, K04F10.2, K04F10.3, K04F10.7, K04G11.1, K04G11.3, K05B2.2, K05B2.4, K05C4.2, K05C4.3, K05C4.7,
K05C4.8, K05D4.9, K05F1.6, K05F1.9, K05F6.10, K05F6.12, K05F6.14, K05F6.4, K05F6.8, K06A4.2, K06A4.6, K06A5.2, K06B4.15, K06B4.3, K06B4.4, K06B9.2, K06C4.7, K06G5.3, K06H6.1, K06H6.2, K06H6.6, K06H7.2, K06H7.7, K07A1.1, K07A1.10,
K07A1.15, K07A1.17, K07A1.20, K07A1.5, K07A3.3, K07B1.4, K07B1.7, K07C11.7, K07C5.2, K07D4.2, K07D4.4, K07D4.5, K07E12.2, K07E8.6, K07F5.12, K07F5.14, K07F5.15, K07F5.6, K07F5.8, K07G5.4, K07G5.5, K07G6.1, K07H8.2, K07H8.8, K08A2.2,
K08B4.5, K08B4.7, K08B5.2, K08C7.1, K08C7.4, K08C7.6, K08C7.7, K08C9.1, K08C9.10, K08C9.6, K08D10.10, K08D10.11, K08D10.13, K08D10.14, K08D10.5, K08D8.1, K08D8.10, K08D8.12, K08D8.2, K08D8.3, K08D8.6, K08D8.7, K08D8.9, K08D9.4, K08D9.5,
K08D9.9, K08E4.2, K08E7.4, K08E7.5, K08E7.6, K08E7.8, K08F9.4, K08H10.6, K08H2.10, K08H2.5, K08H2.7, K09A9.6, K09A9.8, K09B11.4, K09B11.5, K09C4.1, K09C4.10, K09C4.2, K09C6.1, K09C6.10, K09C6.2, K09C6.6, K09C6.7, K09C8.7, K09C8.8,
K09C8.9, K09D9.1, K09D9.3, K09D9.9, K09E2.1, K09E2.3, K09E3.7, K09E4.4, K09E9.4, K09F5.1, K09F6.10, K09F6.3, K09F6.4, K09F6.5, K09F6.7, K09F6.9, K09G1.3, K09H11.11, K09H11.4, K09H11.5, K09H11.6, K09H9.7, K09H9.9, K10B3.1, K10C2.6,
K10C2.7, K10C2.8, K10C3.4, K10C9.1, K10C9.7, K10C9.9, K10D11.4, K10D11.5, K10D2.5, K10D3.6, K10D6.4, K10G4.15, K10G4.16, K10G4.5, K10G6.5, K10G6.9, K10H10.10, K10H10.13, K10H10.5, K10H10.6, K10H10.7, K10H10.9, K11C4.1, K11D12.11, K11D12.12,
K11D12.13, K11D12.6, K11D12.8, K11D2.1, K11D9.3, K11E4.1, K11E8.7, K11H12.7, K11H12.8, K11H12.9, K11H3.2, K11H3.3, K11H3.4, K11H3.8, K12B6.4, K12C11.1, K12C11.3, K12C11.6, K12C11.7, K12D12.4, K12D12.5, K12D9.1, K12H4.6, K12H6.12, K12H6.5,
kap-1, kat-1, kbp-3, kbp-4, kbp-5, kbrl-1, kcc-2, kcc-3, kcnl-1, kcnl-2, kcnl-3, kcnl-4, kdin-1, kdp-1, kel-1, kel-3, ketn-1, kgb-1, kin-1, kin-10, kin-14, kin-15, kin-19, kin-24, kin-26,
kin-3, kin-30, kin-31, kin-32, kin-33, kin-34, kin-36, kin-4, klc-1, klc-2, kle-2, klf-2, klf-3, klo-1, klp-11, klp-12, klp-17, klp-19, klp-4, klp-7, klu-1, kmo-1, knl-2, knl-3, kola-1,
kola-2, kola-3, kola-4, kpc-1, kqt-1, kqt-2, kreg-1, krr-1, ksr-1, ksr-2, kvs-1, kvs-2, kvs-3, kvs-5, kxd-1, kynu-1, laat-1, lab-1, lab-2, lact-5, lact-6, lact-9, lad-2, laf-1, lag-1,
lag-2, lagr-1, lam-1, lam-3, lap-1, lap-2, larp-1, larp-5, lars-1, lat-1, latd-1, lbp-1, lbp-2, lbp-3, lbp-5, lbp-6, lbp-7, lbp-9, lcmt-1, ldh-1, lea-1, lec-1, lec-10, lec-11, lec-12,
lec-3, lec-5, lec-8, lect-2, lelo-1, lelo-2, lelo-3, lelo-4, lem-2, lem-3, leo-1, lep-2, let-19, let-2, let-23, let-268, let-355, let-363, let-383, let-413, let-49, let-502, let-504, let-526, let-70,
let-716, let-754, let-92, let-99, lfi-1, lgc-1, lgc-12, lgc-13, lgc-14, lgc-16, lgc-17, lgc-18, lgc-21, lgc-22, lgc-23, lgc-29, lgc-31, lgc-33, lgc-35, lgc-37, lgc-39, lgc-41, lgc-47, lgc-52, lgc-53,
lgc-54, lgc-55, lgc-57, lgc-7, lgc-8, lge-1, lgg-3, lgx-1, lhfp-4, lhpp-1, lias-1, lido-11, lido-16, lido-18, lido-3, lido-4, lido-5, lido-7, lido-8, lido-9, lig-4, lim-8, lim-9, lin-1, lin-12,
lin-13, lin-15A, lin-15B, lin-17, lin-22, lin-28, lin-29, lin-32, lin-33, lin-35, lin-38, lin-39, lin-41, lin-42, lin-46, lin-48, lin-49, lin-53, lin-54, lin-56, lin-59, lin-65, lin-66, lin-7, linc-1,
linc-121, linc-4, lipl-2, lipl-4, lipl-5, lipl-8, lips-10, lips-12, lips-13, lips-15, lips-17, lips-2, lips-8, lipt-1, lir-1, lir-2, lis-1, lit-1, lmbr-1, lmd-3, lmd-4, lmd-5, lmp-2, lmtr-2, lmtr-3,
lmtr-5, lnkn-1, lnp-1, lon-3, lonp-1, lpd-6, lpd-7, lpd-8, lpr-2, lpr-3, lpr-6, lpr-7, lron-1, lron-12, lron-13, lron-14, lron-2, lron-3, lron-4, lron-5, lron-9, lrp-1, lrp-2, lrpr-1, lrr-1,
lsd-1, lsm-3, lsm-5, lsm-8, lst-4, lst-5, lst-6, lsy-12, lsy-2, lsy-27, ltah-1.1, ltah-1.2, ltd-1, lurp-1, lurp-3, lurp-4, lury-1, lys-1, lys-10, lys-3, lys-6, lys-9, lyst-1, M01A8.1, M01B2.12,
M01B2.13, M01B2.8, M01E10.3, M01E11.1, M01E5.3, M01E5.4, M01G12.10, M01G12.14, M01G12.2, M01G12.5, M01G12.6, M01G12.7, M01G12.9, M01G4.1, M01G5.1, M01H9.3, M01H9.5, M02A10.1, M02B7.7, M02D8.2, M02D8.5, M02E1.1, M02F4.1, M02F4.2, M02F4.3,
M03B6.1, M03B6.3, M03B6.5, M03E7.1, M03F4.4, M03F4.6, M03F8.5, M03F8.6, M03F8.7, M04B2.7, M04C9.1, M04D5.1, M04D5.4, M04D8.7, M04D8.8, M05B5.1, M05B5.3, M05D6.2, M05D6.8, M05D6.9, M106.2, M106.3, M106.8, M110.3, M110.8
